# Friedreich ataxia 2

Organism: Homo sapiens
Source: Rat Genome Database disease ontology annotations
Evidence codes: EXP inferred from experiment

A Friedreich ataxia that has material basis in mutation in the 9p23-p11 chromosome region.

Genes annotated directly (1):
- FXN (frataxin): EXP from CTD

Identifier: DOID:0111219
Synonyms: FRDA2
Parent terms: is a Friedreich ataxia
